actin filament capping (GO:0051693)
Caenorhabditis elegans, WormEnrichr library Coexpression Predicted GO Biological Process 2018

Set type: genes predicted for the term from their co-expression with genes already linked to it

Genes (103):
- acy-1 (adenylate cyclase)
- acy-3 (adenylate cyclase)
- arl-3 (ADP-ribosylation factor-like protein 3)
- asd-2 (K Homology domain-containing protein;RNA-binding protein asd-2)
- ast-1 (Transcription factor ast-1)
- atf-4 (Transcription factor atf-4 homolog)
- atgp-1 (Aamy domain-containing protein;alpha-glucosidase)
- B0198.3 (Protein kinase domain-containing protein)
- bbs-2 (BBSome complex member bbs-2)
- C56G2.4 (uncharacterized protein)
- ceh-22 (Homeobox domain-containing protein;Homeobox protein ceh-22)
- ceh-31 (Homeobox protein ceh-31)
- ceh-6 (Homeobox protein ceh-6)
- che-2 (WD_REPEATS_REGION domain-containing protein)
- cka-2 (Choline kinase A2)
- clhm-1 (Calcium homeostasis modulator protein)
- cpna-5 (Copine family protein 5)
- daf-19 (RFX-like transcription factor daf-19)
- deb-1 (Vinculin)
- dep-1 (Receptor-type tyrosine-protein phosphatase dep-1)
- dma-1 (LRRCT domain-containing protein)
- dyc-1 (Dystrophin-like protein 1)
- dyf-1 (Tetratricopeptide repeat protein 30 homolog)
- efn-2 (Ephrin RBD domain-containing protein)
- egl-13 (HMG box domain-containing protein;Transcription factor egl-13)
- egl-15 (Myoblast growth factor receptor egl-15;receptor protein-tyrosine kinase)
- egl-19 (Voltage-dependent L-type calcium channel subunit alpha)
- egl-30 (Guanine nucleotide-binding protein subunit alpha)
- egl-44 (TEA domain-containing protein;Transcription enhancer factor-like protein egl-44)
- exc-5 (DH domain-containing protein)
- exc-7 (RRM domain-containing protein)
- F26E4.3 (putative peptidase C1-like protein F26E4.3)
- F43B10.1 (EF-hand domain-containing protein)
- frm-3 (FYVE, RhoGEF and PH domain-containing protein 6;Moesin/ezrin/radixin homolog 1)
- ftt-2 (14-3-3 domain-containing protein;14-3-3-like protein 2)
- gar-3 (Muscarinic acetylcholine receptor gar-3)
- gid-2 (RING-Gid-type domain-containing protein)
- gpa-17 (G Protein, Alpha subunit)
- hif-1 (Hypoxia-inducible factor 1;PAS domain-containing protein)
- his-41 (putative histone H2B 3)
- his-71 (Histone H3.3 type 1)
- hlb-1 (Liprin-beta homolog)
- hlh-30 (Helix-loop-helix protein 30)
- ikb-1 (Death domain-containing protein)
- jmjd-3.1 (JmjC domain-containing protein;Lysine-specific demethylase jmjd-3.1)
- jph-1 (Junctophilin-1)
- kgb-1 (GLH-binding kinase 1)
- kin-2 (cAMP-dependent protein kinase regulatory subunit)
- kin-29 (Serine/threonine-protein kinase kin-29)
- klc-2 (Kinesin light chain)
- ldb-1 (LIM domain-binding protein 1;LIM interaction domain-containing protein)
- lgc-27 (Neurotransmitter-gated ion-channel ligand-binding domain-containing protein)
- lgc-39 (Ligand-Gated ion Channel)
- lin-2 (Protein lin-2)
- mab-31 (Male abnormal protein mab-31)
- mdl-1 (Mad-like protein 1)
- mig-10 (Abnormal cell migration protein 10)
- mks-3 (Meckelin)
- mps-2 (MiRP K channel accessory Subunit)
- nhr-3 (Nuclear hormone receptor family member nhr-3)
- nhr-49 (NR LBD domain-containing protein;Nuclear hormone receptor family member nhr-49)
- nhx-5 (Sodium/hydrogen exchanger)
- nsy-4 (Clc-like protein)
- pat-4 (Integrin-linked protein kinase homolog pat-4)
- peb-1 (FLYWCH-type zinc finger-containing protein peb-1)
- pfut-1 (GDP-fucose protein O-fucosyltransferase 1)
- plx-2 (Plexin-2)
- pmk-3 (Mitogen-activated protein kinase pmk-3;mitogen-activated protein kinase)
- rgl-1 (Ral guanine nucleotide dissociation stimulator-like 1)
- rrc-1 (GTPase-activating protein rrc-1)
- sad-1 (Serine/threonine kinase SAD-1)
- sdpn-1 (SH3 domain-containing protein)
- sem-4 (Spalt-like protein sem-4)
- set-30 (MYND-type domain-containing protein)
- sfrp-1 (NTR domain-containing protein;Secreted frizzled-related protein 1;Secreted frizzled-related protein 5-like)
- shn-1 (Protein shank)
- slo-1 (BK channel;Calcium-activated potassium channel slo-1)
- snf-1 (Sodium: Neurotransmitter symporter Family)
- soc-2 (Leucine-rich repeat protein soc-2)
- sup-12 (RRM domain-containing protein)
- sup-37 (C2H2-type domain-containing protein)
- syd-1 (Rho GTPase-activating protein syd-1)
- tag-343 (RNA polymerase II-associated factor 1 homolog)
- tax-6 (Serine/threonine-protein phosphatase 2B catalytic subunit)
- tbx-2 (T-box protein 2)
- tnt-3 (TropoNin T;Troponin T)
- uig-1 (PH domain-containing protein;Protein vav)
- unc-112 (Protein unc-112)
- unc-115 (Actin-binding lim zn-finger protein limatin involved in axon guidance)
- unc-14 (RUN domain-containing protein)
- unc-3 (Transcription factor unc-3)
- unc-36 (Voltage-dependent calcium channel unc-36)
- unc-43 (Calcium/calmodulin-dependent protein kinase II association-domain domain-containing protein;Calcium/calmodulin-dependent protein kinase type II)
- unc-53 (Adapter protein unc-53;Calponin-homology (CH) domain-containing protein)
- unc-82 (Protein kinase domain-containing protein)
- unc-83 (KASH domain-containing protein;Nuclear migration protein unc-83)
- unc-86 (Transcription factor unc-86)
- unc-96 (CRE-UNC-96 protein)
- unc-97 (LIM domain-containing protein unc-97)
- unc-98 (Zinc finger protein unc-98)
- vab-3 (Paired box protein 6 homolog)
- zag-1 (Zinc finger E-box-binding homeobox protein zag-1)
- ZC190.4 (SAM domain-containing protein)
